Organism: Rattus norvegicus
Source: miEAA, GO Annotations indirect mature

microRNAs (1):
rno-miR-27a-3p

microRNA set: regulation of cellular ketone metabolic process (GO:0010565)
